Organism: Mus musculus
Source: miEAA, miRWalk GO mature

microRNAs (5):
- mmu-let-7b-5p
- mmu-miR-181a-5p
- mmu-miR-26a-5p
- mmu-miR-340-5p
- mmu-miR-34b-5p

microRNA set: GO0019852 l ascorbic acid metabolic process
